Organism: Homo sapiens
Source: Harmonizome dataset Pathway Commons Protein-Protein Interactions
Set type: interacting protein
Association: protein-protein associations from low-throughput or high-throughput protein-protein interaction data
Measurement: association by data aggregation

Genes (868):
ABHD12, ACADS, ACADSB, ACADVL, ACBD5, ACOT8, ACP1, ACSL3, ACSL5, ACTB, ACTR3B, ADAP1, ADD1, ADD3, ADGRF5, ADGRV1, ADRB2, ADRM1, AFG3L2, AGK, AGO1, AGO2, AGO3, AGPAT5, AGPS,
AHCTF1, AHNAK, AIFM1, AIMP2, AIP, AKAP8, AKAP8L, AKT1, ALB, ALDH1B1, ALG1, ALPI, ALYREF, ANXA2, AP1B1, AP1G1, AP2B1, AP3S1, APC, ARCN1, ARF3, ARF4, ARF5, ARF6, ARHGAP1,
ARHGAP8, ARHGEF17, ARHGEF2, ARL1, ARL8A, ASPH, ATAD1, ATAD3A, ATP1A1, ATP1A3, ATP1B3, ATP2A2, ATP2A3, ATP5F1A, ATP5F1C, ATP5F1D, ATP5MF, ATP5MG, ATP5MK, ATP5PB, ATP5PD, ATP5PF, ATP5PO, ATXN10, ATXN2L,
AUP1, AURKB, AXIN1, B3GAT3, BACH1, BAG2, BANF1, BAX, BBS9, BCAP31, BRF2, BSG, BZW1, BZW2, C1QBP, C3, CAD, CALM1, CALR, CAMK2G, CAMSAP2, CAMSAP3, CANX, CAPZA1, CAPZB,
CCDC124, CCDC47, CCDC77, CCDC85C, CCDC9, CCNT1, CCT2, CCT3, CCT4, CCT5, CCT6A, CCT7, CD9, CDC14A, CDC37, CDC42EP1, CDH1, CDIPT, CDK1, CDK17, CEBPZ, CELF1, CELF2, CEPT1, CFL1,
CHCHD3, CHCHD6, CHD4, CHMP2A, CHMP4B, CHP1, CLASP1, CLASP2, CLIC1, CLN3, CLN6, CLNS1A, CLPB, CLPP, CLPX, CLTA, CLTC, CNN2, CNOT9, CNP, COPA, COPB1, COPB2, COPG2, COX17,
COX4I1, COX5A, COX6C, COXFA4, CPT1A, CPT2, CROCC, CSE1L, CSNK1A1, CSNK1D, CSNK1E, CTNNA1, CTNNB1, CTNND1, CUL3, CYB5B, CYB5R3, CYFIP1, CYTH1, CYTH2, CYTH3, DAD1, DARS1, DDB1, DDOST,
DDX21, DDX41, DDX6, DHCR7, DHRS7, DHRS7B, DHX33, DHX9, DIAPH1, DIAPH3, DICER1, DMWD, DNAJA1, DNAJA2, DNAJA4, DNAJB1, DNAJB11, DNAJB2, DNAJB6, DNAJB8, DNAJC10, DNAJC11, DNAJC7, DNM2, DOCK7,
DOCK8, DPM1, DRG1, DSTN, DTYMK, DUSP23, DYNC1H1, DYNC1I2, DYNC1LI2, DYNLL2, E2F3, ECPAS, EEF1A1, EEF1B2, EEF1G, EEF2, EFTUD2, EGFR, EHD1, EHD4, EIF2B4, EIF2S1, EIF3B, EIF3H, EIF3I,
EIF4A1, EIF4B, EIF4G2, ELAVL1, ELOB, ELOC, EMD, ENKD1, ENOX2, EPB41, EPB41L2, EPCAM, EPHX1, EPRS1, ERAP1, ERBB2, ERI2, ERLIN2, ERP44, ERRFI1, ESYT1, ESYT2, ETHE1, FAF2, FAM110B,
FAM162A, FAM186B, FANCD2, FANCI, FAR1, FAR2, FASN, FDFT1, FKBP8, FLII, FLNA, FNTA, FOXK1, FOXK2, FRG1, FTSJ1, FYTTD1, G3BP1, G6PD, GANAB, GAPDH, GATAD2A, GCDH, GCN1, GID8,
GIGYF1, GIPC1, GLUD1, GNAI1, GNAI2, GNAI3, GNB1, GNB2, GNB3, GNB4, GNPAT, GPAM, GPD2, GRB2, GRIA4, GSK3B, GTF3C1, GTF3C3, GTF3C5, GTF3C6, GTPBP2, H1-4, HACD3, HADHA, HADHB,
HAX1, HEATR1, HELLS, HERC1, HERC2, HIGD1A, HIRA, HLA-A, HLA-B, HLA-H, HLTF, HM13, HMMR, HMOX2, HNF1A, HNF4A, HNRNPA0, HNRNPD, HNRNPDL, HNRNPF, HNRNPH1, HNRNPH2, HNRNPK, HNRNPM, HNRNPU,
HNRNPUL1, HSD17B12, HSD17B4, HSDL2, HSP90AA1, HSP90AB1, HSPA1B, HSPA4, HSPA4L, HSPA5, HSPA6, HSPA9, HSPB1, HSPBP1, HSPD1, HSPH1, HUWE1, HYOU1, IARS1, IFIH1, IKBKE, IMMT, IMPA1, IMPDH2, INTS3,
INTS5, INTS6, IPO4, IPO7, IPO8, IPO9, IQCB1, IQGAP1, IQGAP3, IRAK1, IRS4, ITGA6, ITGB1, ITGB4, KAT2A, KDELR2, KDM1A, KIF5B, KLHL40, KPNA2, KPNB1, KRAS, KRT1, KRT14, KRT9,
KRTCAP2, L3MBTL3, LAGE3, LAMP1, LARS1, LBR, LDHA, LETM1, LGALS3, LGALS4, LLGL2, LMAN1, LMAN2, LMNA, LRPPRC, LRRC4, LRRC59, LRRFIP2, LYPLAL1, LZTR1, M6PR, MAD2L1, MAGED1, MAGED2, MAGOH,
MAIP1, MAP2, MAPK1, MARCKSL1, MARS1, MAT2A, MATR3, MBD3, MGME1, MGST1, MICOS13, MLF2, MLLT11, MMS19, MSH2, MSH6, MTA1, MTA2, MTHFD2, MTNR1A, MX1, MYBBP1A, MYC, MYCBP, MYH14,
MYH2, MYH9, MYO18A, MYO1B, MYO1C, MYO1E, MYO6, NAA15, NACA, NAP1L1, NARF, NAT10, NCAPG, NDN, NDUFA13, NDUFA5, NDUFA8, NDUFAF3, NDUFAF4, NDUFS1, NDUFS3, NDUFS7, NEURL4, NIPSNAP1, NIPSNAP2,
NOC2L, NOL8, NOLC1, NOMO3, NOTCH3, NPLOC4, NSDHL, NSF, NTPCR, NUCLEOLIN, NUDT4, NUMA1, NUP160, NUP205, NUP93, NUP98, OGT, OSBPL8, OSGEP, OTOP2, OTUD4, OXA1L, PABPC1, PARK7, PARP1,
PCBP1, PCBP2, PCLO, PCM1, PCMTD2, PCNA, PCYOX1, PDCD1, PDCD7, PDHA1, PDIA6, PDS5A, PDZD8, PELO, PFKL, PFKP, PGAM1, PGAP1, PGRMC1, PGRMC2, PHB1, PHB2, PHF5A, PHGDH, PHLDA3,
PHLDB1, PI4KA, PIGS, PIMREG, PITPNB, PKDREJ, PKM, PKN2, PKP2, PLEC, PLEK2, PLLP, PLS1, PMM1, PNKD, POLDIP2, POLG, POLR2H, POTEE, PPIH, PPP1CA, PPP1CB, PPP2CA, PPP2CB, PPP2R1A,
PPP2R1B, PPP2R5C, PPP2R5E, PPP6C, PPP6R3, PRKDC, PRMT5, PRPF3, PRPF8, PSMC2, PSMC5, PSMD2, PSMD3, PSMD6, PTBP1, PTBP2, PTBP3, PTGES2, PTP4A3, PTPN9, PTRH2, PUF60, PUM1, PYGL, RAB10,
RAB11A, RAB13, RAB14, RAB1B, RAB21, RAB5C, RAB5IF, RAB6A, RAB7A, RABL6, RAC1, RAC2, RAD23A, RALA, RALB, RALY, RAN, RANBP1, RANBP9, RAP1A, RARS1, RB1, RB1CC1, RBBP4, RBBP7,
RBM10, RBM14, RBM4, RBMS1, RBSN, RCN2, REPS1, RFC1, RFC3, RFT1, RHBDD2, RHEB, RHOT1, RHOT2, RNPC3, RPA1, RPA2, RPA3, RPL12, RPL13, RPL15, RPL17, RPL18, RPL19, RPL21,
RPL22, RPL23, RPL23A, RPL24, RPL26, RPL27, RPL29, RPL3, RPL31, RPL35, RPL36, RPL38, RPL4, RPL5, RPL6, RPL7, RPL8, RPLP0, RPLP1, RPLP2, RPN1, RPN2, RPS14, RPS2, RPS20,
RPS27, RPS27L, RPS28, RPS3, RPS3A, RPS4X, RPS6, RPS7, RPSA, RRAS, RRP36, RUVBL1, RUVBL2, S100A11, S100A14, S100A16, SAAL1, SACK1D, SACK1H, SACM1L, SACS, SAR1A, SARNP, SART3, SCAMP3,
SCCPDH, SCD, SCN3A, SCO2, SCP2, SDF2L1, SDF4, SDHA, SEC22B, SEC61A1, SEC61A2, SEC61B, SEPTIN11, SEPTIN2, SEPTIN7, SEPTIN9, SERBP1, SETX, SF3A1, SF3B1, SF3B2, SF3B3, SFMBT1, SFXN1, SGPL1,
SHOC2, SIRT1, SKP1, SLC16A1, SLC16A3, SLC1A5, SLC25A1, SLC25A10, SLC25A11, SLC25A12, SLC25A13, SLC25A18, SLC25A19, SLC25A21, SLC25A22, SLC25A24, SLC25A3, SLC25A33, SLC25A4, SLC25A5, SLC25A6, SLC27A4, SLC2A1, SLC37A4, SLC39A7,
SLC3A2, SLC7A5, SLC7A9, SLIRP, SMARCA1, SMC3, SMC4, SMPD4, SNAPIN, SNRNP48, SNRPF, SNX5, SP1, SPNS1, SPTAN1, SPTBN1, SPTBN4, SPTLC1, SQOR, SRP54, SRP72, SRP9, SRPK1, SRPRB, SRRM1,
SRSF2, SSR1, SSR3, SSR4, SSRP1, ST13, STARD10, STAT1, STAT2, STAT3, STIP1, STOML2, STT3A, STUB1, STXBP5, SUCLG2, SUGP2, SUN2, SUPT16H, SV2A, SYNGR1, SYNJ2BP, TAB1, TAF15, TAGLN2,
TARBP2, TARDBP, TARS2, TBC1D4, TCERG1, TCF20, TCF7L2, TCP1, TECR, TENT4A, TEX15, TFRC, THEM6, THOC2, TIMM10, TIMM13, TIMM21, TIMM23, TIMM50, TIMMDC1, TLN1, TM9SF2, TMED10, TMED2, TMEM109,
TMEM205, TMOD2, TMOD3, TMPO, TMTC2, TMX1, TNFAIP2, TNPO2, TNPO3, TNRC6B, TNS2, TNXB, TOMM22, TOMM70, TP53, TPD52, TPD52L2, TPM3, TRAFD1, TRAP1, TRIM21, TRIM23, TRIM28, TRIM33, TRRAP,
TSC22D1, TSPAN8, TTC1, TTC39B, TUBA1A, TUBA1B, TUBA1C, TUBB, TUBB2A, TUBB2B, TUBB3, TUBB4A, TUBB4B, TUBB6, TUFM, TXN, UBA52, UBASH3B, UBC, UBE2C, UBE2N, UBE2S, UCK2, UFL1, UNC45A,
UPF1, UQCRC1, UQCRC2, USP19, USP7, VAMP3, VAPA, VAPB, VAT1, VCP, VDAC1, VDAC2, VIM, VIPAS39, VPS33B, VPS51, VSNL1, VTA1, WDR6, WDR77, WRN, XIRP1, XPC, XPO1, XPO5,
XPO7, XPOT, XRCC5, XRCC6, YBX1, YWHAB, YWHAE, YWHAH, YWHAQ, YWHAZ, ZBED4, ZC3H11A, ZC3H15, ZMAT5, ZMPSTE24, ZNF148, ZNF300, ZNG1F

Gene list: TMEM33
transmembrane protein 33.  (NCBI Entrez Gene Database, 55161)
Link: http://www.ncbi.nlm.nih.gov/gene/55161
